PMC3364980-pone.0038149.s009.xls-supl Table Common Genes up-Unnamed 1
Homo sapiens, Enrichr library Rummagene signatures

Study: PMC3364980
Set type: gene sets mined from supplementary tables of open-access papers
Resource: https://rummagene.com/

Labelled up (172):
ABCC10, ABCG2, ABHD17C, ABI3BP, ADAMTS18, ADGRF5, AHRR, ANGPTL4, ANKRD50, ANPEP, ANTXR1, APOBEC3B, APOBEC3D, APOBEC3F, APOBEC3G, APOBEC3H, APOL1, APOL2, APOL3, APOL4, ARIH2, ARMCX1, ASRGL1, BDNF, BIRC3,
CABLES1, CBR3, CCDC69, CD47, CD55, CITED2, CMPK2, CNKSR3, COX7A1, CREBRF, CSRP1, CSTB, CTSS, CXCL10, CXCL11, CYP26B1, DCP2, DTX3L, EDIL3, EFNA1, EMP3, EPS8, FAS, FAT1, FRY,
FUCA1, GCOM1, GIMAP5, GMFG, GPRC5B, GXYLT1, HDAC9, HERC6, HPSE, ICAM1, IFI27, IFI27L1, IFI27L2, IFIH1, IFIT1, IFIT1B, IFIT3, IGFBP3, IRF1, ISG15, ITGBL1, ITPRIP, JAG1, JUP, KCTD12,
KDM1A, KLF6, KLHL6, LAMP2, LAPTM5, LGALS3, LHFPL2, LRRC8C, MALL, MCAM, MEDAG, MPZL2, MSX1, MX1, MX2, MYADM, MYLK, MYZAP, NARF, NEGR1, NETO2, NFKBIA, NFKBIZ, NID2, NT5E,
NUAK1, OAS1, OAS3, OPTN, PAPLN, PARP9, PDE4B, PDE4DIP, PDIA5, PHF10, PHF11, PLA2G4C, PLPP1, PLPP3, PMP22, PODXL, POLR2M, PTGER4, QPCT, RASGRP3, RFK, RGS20, RIGI, RIN2, RRAGC,
RSAD2, SAMD9L, SAT1, SCARB2, SELE, SERBP1, SLC12A2, SLC17A5, SLC2A6, SLC41A2, SLC7A1, SOCS3, SOD2, SORBS2, SOX17, SPSB1, ST3GAL1, STAT1, STING1, SULT1E1, SYNJ2, TAP1, TAPBP, TEK, TMEM140,
TMEM171, TMSB15A, TNFAIP3, TNFRSF10A, TNFRSF10B, TNFRSF10C, TNFRSF10D, TNFRSF14, TNFSF10, TNIP1, TNS3, TRAF3IP2, TRIB2, TRIM25, TRPV2, TYRP1, UACA, UAP1L1, UGCG, VCAM1, VWA5A, XAF1
